Organism: Mus musculus
Source: miEAA, GO Annotations indirect mature

microRNAs (8):
mmu-miR-199a-5p mmu-miR-329-3p mmu-miR-362-3p mmu-miR-466f-3p mmu-miR-466q mmu-miR-467f mmu-miR-667-3p mmu-miR-669c-3p

microRNA set: regulation of chromosome condensation (GO:0060623)
